GO term: transcription factor TFIIIB complex
Species: Candida albicans SC5314
Database: Gene Ontology annotations
Description: A transcription factor complex that is involved in regulating transcription from RNA polymerase III (Pol III) promoters. TFIIIB contains the TATA-binding protein (TBP) and two Pol III-specific proteins, B'' and BRF.
Identifier: GO:0000126
Parent terms: is a RNA polymerase III transcription regulator complex
Aspect: cellular component
Evidence codes: IBA biological aspect of ancestor; ISS sequence or structural similarity

Genes annotated directly (2):
- CAALFM_CR01420WA (transcription factor TFIIIB subunit): part of, IBA
- BRF1 (transcription factor TFIIIB subunit): part of, ISS PMID:7995525; IBA
